# sleep apnea

Organism: Homo sapiens
Source: Alliance of Genome Resources disease annotations
Evidence codes: IAGP association of genotype and phenotype; IDA direct assay; IEA electronic annotation; IEP expression pattern

A sleep disorder characterized by repeated cessation and commencing of breathing that repeatedly disrupts sleep.

Associated genes (10):
- ADIPOQ (adiponectin, C1Q and collagen domain containing): marker, IEP PMID:19913847
- IL18 (interleukin 18): implicated, IDA PMID:19187612
- IL6R (interleukin 6 receptor): marker, IEP PMID:16983050
- INS (insulin): implicated, IAGP PMID:19574727
- LEPR (leptin receptor): marker, IEP PMID:11896492
- S100B (S100 calcium binding protein B): marker via orthology, IEA based on S100b (Rno)
- SERPINE1 (serpin family E member 1): marker, IEP PMID:20508215
- SLC9A3 (solute carrier family 9 member A3): marker via orthology, IEA based on Slc9a3 (Rno)
- TBP (TATA-box binding protein): marker, IEP PMID:14693397
- TPH2 (tryptophan hydroxylase 2): implicated via orthology, IEA based on Tph2 (Rno)

Further genes annotated to more specific terms (59):
LTC4S IL33R GHRH IL10 CYSLTR2 CXCL6 RELA LBX1 LEP IL6 ABCB1 MYO1H BMP7 NOS2 VDR PTGS2 NRG1 CCL5 ICAM1 SFTPB EDNRA GHSR LBP CCL2 APP
MAPT BDNF NTRK1 CYSLTR1 TNF TACR1 IL33 GC ACE HCRT GHRL HMOX1 CRP PTX3 NR3C1 MMP9 TLX3 ADORA1 TNFRSF1A SLC6A4 TARDBP PLA2G7 CTSS NOS3 HP
PHOX2B NGF MUC1 HBB CYBA TAC1 EDN1 ADRB1 IL1B

Identifier: DOID:0050847
Synonyms: hypersomnia with periodic respiration; sleep apneas; sleep apnea syndrome; sleep disordered breathing; sleep hypopnea
Parent terms: is a Intrinsic Sleep Disorders; is a Apnea
Child terms with annotated genes: obstructive sleep apnea (55); central sleep apnea (8)
